Organism: Homo sapiens
Source: GTRD 20.06 (part 3 of 5)
Method: at least one ChIP-seq meta-cluster of the factor in the promoter, -1000 to +100 bp from the transcription start site

Bound genes, continued:
XRCC4, SNAI2, PDE6D, ENSG00000254952, ZMYND12, ENSG00000236278, CDK16, ENSG00000227799, PCTP, PRAM1, TMEM80, CEP350, SNORD12C, ENSG00000267456, ADCY4, SGTA, AC009088.2, GTF3C5, PLA2G4F, AC020656.1, POLR2G, WARS2-AS1, NSDHL, GFPT1, ENSG00000197182,
PPP1R10, HAMP, SNORD58B, ENSG00000236005, AC008115.1, RPL6, FAM78A, MAP1A, ENSG00000281769, PART1, COX5B, AC010883.1, ENSG00000261431, AGPAT2, ATXN1, ZEB1-AS1, CEBPA-DT, MS4A7, RNU6-531P, HOOK2, LOC124904242, POLB, RSBN1L, PGRMC2, PKN2,
REXO5, PCLAF, ZNF767P, ENSG00000276570, YIF1A, HAPLN1, SFXN5, EPRS1, NR2F2-AS1, NHERF1, RMC1, ERI1, TUSC1, PUF60, ENSG00000126861, RNF151, DDX21, ATAD2, ENSG00000250061, LMNB2, MRPL42, METTL21AP1, GNPTG, ENSG00000250574, RPS24P5,
EFR3B, ASPSCR1, AQP4, VEGFA, RASIP1, PAPLN, BRSK2, HECTD1, ENSG00000259250, ENSG00000280440, MRPL48, CDC34, PSMD14, SMARCB1, ENSG00000253981, MIR5696, RALY, ENSG00000258924, SDSL, ADARB1, AEBP2, PPIP5K2, TTLL3, SOX5, LRP11,
SNORA8, JAGN1, CNPPD1, SUCLA2-AS1, PAN2, AC068722.2, ENSG00000217718, ENSG00000277916, ZNG1A, ETFRF1, DNTTIP1, MIR1229, LINC00877, C1orf56, ZBTB20, LENG9, ACACB, ENSG00000279821, KLHL3, AL590483.2, FDX2, HK3, ENSG00000271598, TADA1, SCUBE3,
MTUS2, LIF-AS1, HCRT, C19orf53, TMEM222, SNORA57, ENSG00000256591, ARL6IP1, CHD9, CLTA, RIOK3, CENPV, ITPK1, TRIM11-AS1, ENSG00000226803, RN7SL334P, ENSG00000261202, ENSG00000169093, HSPA14, KDM5C, TMCO6, FAM120AOS, PPT2-EGFL8, RNU6-9, AC000068.2,
RNA5SP242, AC010504.1, TBC1D10A, XBP1, AC078776.1, ZNF56P, IRF2BP1, RPL21P20, MELTF, ENSG00000256028, ENSG00000236200, CTRB2, SUPV3L1, RFFL, JMJD8, AC090589.3, MOCS2, GATA4, MIR3622B, APOL1, MNS1, LYRM7, AP3B2, KHDRBS2, CALML4,
NFE2L1, ANLN, ENSG00000282278, ENSG00000256664, FALEC, OIP5, PHIP, SNORA16A, H2BC14, MMP24OS, ATN1, MIR941-3, SMYD4, H3C8, SH2D5, MIR548XHG, PGBD4, ARL6, ENSG00000283108, SEL1L3, PABPN1L, ZNF622, MORN3, SEMA4B, RNU6-1143P,
PITX1-AS1, NARF, LOC101928053, SF3B1, ENSG00000267334, DEDD2, ZNF544, ACAD11, SEC11C, PAFAH1B2, IRF1, WDR87, LINC-PINT, AGRP, ENSG00000258968, AL449043.1, EPN3, MAN1B1-DT, ZBTB9, ENSG00000266009, PLXNB1, AL138759.1, ASPDH, GUF1, C8orf88,
CNOT12, AC015674.1, GNB2, CNTN2, CLTC, INAFM1, WASL, FFAR4, EIF4EBP3, ENSG00000255234, LZTS3, MT2A, AC008878.3, SEC31B, TSPAN31, NISCH, CABP4, VPS45, CCNT1, STIM2, RPS10P14, ENSG00000256950, TMCO1, ENSG00000253908, LGALS8,
GMPR2, ZNF84, DCTN4, COPS4, AC137579.1, KDM5B, LRCH4, CNIH3, SNORD53B, B2M, TMEM51, ENSG00000259498, NUDT22, EIF1B, SPATA31J1, SATB1, ADM5, C5orf47, ACTG1P19, ENSG00000242062, GEMIN4, SNORA16B, PCSK7, LINC01635, MTHFD1,
ELP2, CDC27, TROAP, SCARNA4, PPT2, EFCAB10, GRAMD2A, CDNF, SFMBT1, KLHL24, SNORD9, CAB39P1, TCIRG1, PABPC4, ENSG00000256206, NTN3, MEIOC, FAM91A1, ZNF425, NKIRAS2, TICAM1, C7orf25, ENSG00000203321, LCP2, ITIH4,
CORO1C, KIAA0753, ENSG00000261215, MAP2K3, TRBV9, ENSG00000228917, PHRF1, MAB21L3, RNU6-613P, FAM219B, DBT, ENSG00000237833, DDX39B, PDZD8, SLC12A6, TOP1MT, RPS6KA2, AC004908.3, AKAP7, PRUNE1, ABCE1, KCNJ13, ARHGAP31-AS1, TMPO-AS1, CHST10,
ENSG00000116957, IST1, ZNF367, AL662884.1, ENSG00000270673, OTUD5, FBXL18, AP2B1, LOC101928295, ENSG00000176043, TSSK6, MAN2C1, FAM86B3P, LY6G5C, CRIPTO, FBXW4, ZNF644, ENSG00000254265, ATMIN, C1RL-AS1, AK5, SPG21, C2orf15, AC232271.1, TRIM59,
ALG13, AL645608.1, ENSG00000275527, ENSG00000237586, AL021707.1, SLC5A2, TEAD2, LINC01558, SNORD83B, ENSG00000283368, NOP9, ARFGAP1, AC011815.2, DCP1A, ENSG00000244295, SLC7A6OS, HINT1, CCNB1, SNORD38A, HMGN1P8, AGBL5-AS1, TIMM29, PMS2CL, NFIX, ZNF394,
MIR6835, ENSG00000258658, BORCS8, SLC25A36, VN1R106P, AL358115.1, LOC105376060, MSH6, DNAJB5, LOC124904917, FAR1, ZNF160, PLEKHJ1, DNAI7, LMO7, RPL23AP82, ENSG00000248121, ENSG00000173366, BCL2L2, RAB20, RHEB, ERF, ENSG00000280087, ZNF554, PGLYRP1,
RN7SL105P, CRACR2B, EIF2AK4, RSRP1, MIR33B, METTL22, NME7, SLFNL1-AS1, HEATR3, YKT6, RNA5SP175, FAM187B2P, DMAC2L, MIR6807, AC005920.2, RSRC2, MAP3K4, MIDN, AL390195.2, COPS6, FAM120A, ENSG00000267477, RNU6-519P, TMED8, RHBDL1,
MON2, U62317.1, ZBTB14, ADAMTSL4, AFG3L2, CABYR, ENSG00000279473, IPPK, MARF1, CEP170B, PSMA6, CCKBR, LOC124901526, ARF4, LMNA, ENSG00000269968, FRMD8, STK25, NT5E, SLX9, LARGE2, MAP3K14, PPP6R1, AC005329.2, CNMD,
ZNF691-DT, ENSG00000255182, OSGEPL1, TIMM17A, MIR3913-1, PHKG1, FREM1, AGO3, DNAJC18, MTF2, CD79A, MCRIP2, AL359091.3, HNRNPA3P9, AC055822.1, SNORA74A, CHERP, BTG2-DT, MBTD1, ENSG00000256500, ASAP1, LINC01116, PLCXD1, KIF20A, NEB,
TBC1D1, SLC39A3, ENSG00000261002, CD109-AS1, UTP6, IARS1, SNORA80D, MAPKAPK5, ENSG00000240513, ENSG00000188280, WASF1, PANO1, ENSG00000246560, S100A5, N4BP1, FTSJ3, ENSG00000251229, ENSG00000248668, FAM174C, AL138831.1, PLK2, KRTAP5-6, EIF2B3, TOP2B, DLGAP2,
CBFA2T3, NPM1, NCOA2, ENSG00000234535, CFAP45, FCRL4, SPEF2, C8orf49, ENSG00000229786, AC135048.3, GLT1D1, ENSG00000261832, EZR, ECH1, RNU4-78P, AC012170.2, SRRM2-AS1, NPDC1, THOC1, NBPF12, FDPS, NAP1L4, PRR14L, AC138207.4, ZNF213,
CCNA2, URI1, WDR35-DT, MYMK, PPP1R3B, ZP1, MCM7, ENSG00000254500, SLC4A1, POMT2, FBRSL1, H2AC17, ZC3H6, SP100, AP000879.1, LINC01843, TEX54, ABRA, HAVCR1, GLUL, MEIS2, PTBP1, ENSG00000283430, RAP1A, MYO1B,
PAQR9, PPIL3, AC068789.1, KMT5C, CNNM3, KPNA7, CDK19, NAP1L1, EDC4, AC069234.5, B3GNT9, RN7SKP114, AC005726.2, MRPS30, MRPL51, SNORD11B, PKD1, INSIG1, MKI67, DTYMK, ETNK1-DT, BHLHE22-AS1, FAXDC2, MIR9-3HG, PSMD2,
AZIN1, RPL36A-HNRNPH2, PHKB, STXBP5-AS1, NDUFS1, ERG28, ENSG00000203761, DOCK10, HMGXB3, CDADC1, DNMT1, PROCA1, IP6K2, SKAP2, PRMT5-DT, CDC25C, BRD3, TUBGCP3, ENSG00000272154, CYP51A1-AS1, TVP23A, RNU6ATAC17P, GSN, VDAC2, CHCHD2P5,
PTPN13, GPRASP2, HTRA2, SLC6A8, TOMM34, ENSG00000228275, ENSG00000237317, DENND2B, PARVG, RFK, UIMC1, ENSG00000233098, RNF7, MFF-DT, ENSG00000263731, CD46, NCKAP1L, TUSC2, TRIT1, WDR77, C18orf54, MIR641, ENSG00000245468, SHOX2, ANKRD36,
GPHN, CD55, AC138028.6, HSP90AA1, KLC2, UBAP2, ENSG00000213262, ENSG00000231665, AC060765.1, SPATS2, LAMA5, GTSE1-DT, SLC25A27, HMGB1, BAP1, E4F1, GADD45A, MTHFD1L, EDN1, ENSG00000259788, ENSG00000273137, FOXJ3, ENSG00000269939, AC010300.1, PEX13,
PABPC1L, MEF2C, PTGER3, QTGAL, VWA5B2, EIF4A3, GAL3ST1, GPR137, EXOSC5, AC124057.1, USP50, RPUSD3, RPL3P6, ENSG00000230005, NET1, VPS53, NAGK, ERBIN, OTUD6B-AS1, LCMT1-AS2, SMTN, EHMT2, UBR7, PIM1, AC089999.1,
AXIN1, RNF166, PAQR4, ENSG00000224110, GFOD2, ENSG00000227586, MRPS28, ALDH3B2, POGLUT3, BUB1, HSPG2, ENSG00000272679, TMEM183A, RAB1B, HMGN3-AS1, ZNF219, LOC100287808, RBBP7, AC087045.2, ENSG00000237021, EMC4, IGFALS, NDUFAF7, MTSS1, AP001469.3,
AL157392.3, PLEKHA5, STAG3L5P, WDR11, ENSG00000240338, AC013468.1, CPNE8, RN7SL650P, TMOD3, RFX1, RFC5, TMX2, MRPL40, NOS3, RN7SKP193, SLC25A29, AP4S1, ITGA7, SNORD14A, ATP2B3, MIR6804, SNORD36B, FSCN3, TMEM59, IL13,
AC211476.2, ENSG00000213018, SIK3, ITGA4, MANEALP1, ENSG00000149557, REEP5, RNF19A, ENSG00000176700, CDC42EP4, TRIR, ENSG00000226644, LINC02240, AC083843.2, AC024267.3, ANKRD54, NFE2L3, SLC38A12, SNORA41, FBXO32, PPP1R15A, DNAJC3-DT, AC244093.4, NKIRAS1, AC006547.2,
AC091564.2, CASS4, ENSG00000266933, SLC35E3, SNHG12, ENSG00000267990, RPS24, IGFBP7-AS1, NUCB2, CCDC28A-AS1, BCL2L15, TRPM7, SDCBP2, MIR425, AMDHD2, RPS15A, MYO1H, ZNF34, ACAT1, FITM2, RBM33-DT, SYCE3, GIHCG, RPS27AP3, PIP5K1A,
LOC105372435, DDX23, GOLGA6L7, MLKL, ZNF841, ENSG00000254935, ERICH1, ENSG00000278643, INO80B, ARID4A, MIR7848, TIGD6, ABCC11, ENSG00000258957, DNAJC6, FBXO11, C20orf96, ZNF433-AS1, KCNQ2, AC130324.2, RNA5SP418, AC002310.4, ENSG00000272662, KRT7, ITGB1BP1,
ARL8B, RN7SL34P, RN7SL837P, ENSG00000233648, MIR6781, TGFBR3L, ENSG00000196114, ISYNA1, MSH4, ZFX-AS1, DNAAF4, EPHX1, F2R, XRCC5, CCDC191, ENSG00000280408, THNSL2, TMEM165, GAA, TNPO3, ENSG00000283602, MAPK10, PLA2G4C, MBOAT7, TULP2,
AL391095.3, GTF3C1, KDM4A, ETFDH, LOC124904795, FOSL2, ENSG00000245281, RILP, MYL6B, DDHD2, PRKAG1, RNF139-DT, CNN2, ENSG00000254433, CYTH1, LINC00641, ENSG00000225513, PSMC3, CHMP6, LOC124902709, LOC124902568, LVRN, CYB561A3, RPS7P3, VPS54,
ENSG00000227671, DDX51, CREBBP, MZB1, ENSG00000273066, CTSB, GABRG2, ZFAND2A-DT, SNORD101, LINC02076, HOXA11-AS, STAB1, PGLS-DT, SLC30A5, ATAD5, ULK3, NAT10, ENSG00000258692, BNIP1, RNU6-106P, SOX10, TMEM259, DGCR2, AGPAT1, AC005618.2,
RPS23, RHOF, RGS7, ENSG00000236255, MIR1224, ATOX1, ENSG00000253720, TMEM9, HELLS, RNU6-878P, SNHG20, CRELD1, AL121672.1, RBM42, BNIP2, OSGEPL1-AS1, PBX3, ELK1, NUF2, HOXB5, PKP3, ENO1-AS1, C6orf47, PPWD1, ENSG00000225808,
NUP42, AC097641.2, ENSG00000279599, MAGT1, TANC1, RN7SL663P, TNFAIP1, TNS4, ENSG00000199906, GALM, KMT5A, AC074286.1, ENSG00000204055, ENSG00000236940, SBF1P2, KRTAP4-8, CENPA, ENSG00000236409, ZNF317, STK38L, UQCRB, ENSG00000280416, ADSS2, TSTD1, LOC124905134,
ENSG00000280329, SENP3, EFCAB6, CMIP, AC018653.3, SARNP, SNORD4A, HCFC1-AS1, PEX1, ENSG00000280129, RAB33B-AS1, EFCAB8, AC073052.2, AC239800.2, ENSG00000244641, ENSG00000213160, FYTTD1, TIE1, USB1, NEURL2, RPSAP31, IREB2, PRRC2B, LINC02139, AC008906.2,
GLUD1P2, DMRTA2, DRAM1, TSC22D4, NAV1, ORAI3, LOC613206, ENSG00000270714, BCS1L, COA5, TOE1, GPD1, FCRL1, GPBP1L1, CCDC169, LMNTD2-AS1, ENSG00000224579, ENSG00000244513, AC012313.9, PODN, LOC105372424, FAM177B, LINC02985, ENSG00000245552, DPF1,
AC009961.1, RN7SL809P, ENSG00000283263, CCDC106, ENSG00000228791, SLC25A44, ENSG00000267858, MAP4K1, ENSG00000235816, MIR3189, RCOR3, GPN3, MIS18BP1, CHD7, SFN, ENSG00000215158, SNORD63, SQLE, ZNF584, INPP5E, TMBIM1, NAA50P2, ENSG00000259867, TMEM170B, SYDE2,
AC023128.1, ELL2, FBXL14, LINC01410, PPP1R3D, ZCWPW1, ANAPC5, H2AC21, UBN1, SRPK2, DOCK6, DCUN1D5, TLK1, DYNLRB2, ZNF823, ENSG00000279428, KIF7, ZNF689, TMEM17, MIR6719, SYNGR4, MT-TM, ACYP2, TZMP1, AL022313.2,
MADD, ENSG00000272277, DDOST, ENSG00000224543, CEL, ENSG00000217527, PSMC1, ENSG00000229431, RPL7A, LEKR1, CPNE3, ENSG00000262691, CLCN2, RNF225, TMEM44, Z99774.1, SLC50A1, NSUN2, ENSG00000225665, ZNF692, NFATC2IP, CDK5, PPP2R5B, CLSTN1, ENSG00000280331,
PSMB8-AS1, ENSG00000223012, MIR25, MIR3150A, AC108002.1, THAP6, AC004869.2, RARG, DYNLT2B, NCBP2AS2, CELSR3, ENSA, IGFBP7, REC8, CUTC, BMP8A, GTPBP2, GPR132, RN7SL850P, SDK1, RBM8A, HEIH, C16orf46, CEACAM21, NADK,
ENSG00000254213, TMEM190, RNU7-61P, MYBBP1A, IQGAP3, RAB4B, ANKDD1A, MT-RNR1, SNHG8, TFEC, TLN1, ENSG00000256966, MTFP1, PRRC2C, ZNF568, TMEM126A, PSCA, AL359397.1, ENSG00000158169, BTBD6, RIC8A, ENSG00000272916, ENSG00000213050, TBX15, LGALS9,
EEF1AKMT1, NDUFAF6, MASTL, ZFYVE19, AC008406.1, SLC3A1, POLR2B, MIGA2, ENSG00000264300, ARL16, MLF1-DT, UNC5A, PKIB, CYP4A43P, MT-TH, SELENOI, TOPAZ1, GAPDHP62, GET1, APTX, RPLP0, CASP6, PPP3CC, KCTD6, AL132989.1,
GALE, SACS, RPL34P5, AMPD3, AP4M1, B3GNT8, ENSG00000257433, AL732292.2, ENSG00000260493, FNDC5, PTGR3, ENSG00000249846, TBC1D9, MIR6775, COMMD9, URB1, PRKCZ, SGSM3, SNORD4B, SHKBP1, AC064801.1, FAM193A, CTNNBIP1, AC126365.1, NAA50,
ZBTB44-DT, AC044849.1, PSME1, AC068473.2, AF129408.1, LINC01572, TUBB8P1, CDKN2AIP, GPHRA, ENSG00000213204, RNF44, AL033384.1, LOC124904546, ELAC2, AC087623.3, ENPP3, LOC105369187, MRPS24, ENSG00000275386, AC069287.2, FCN1, SUGT1P4-STRA6LP, SMG1P3, KCNN4, C16orf54,
AC093788.1, ZNF649-AS1, DOCK8, RTP4, MIR4435-2HG, ARMC6, TMBIM4, ENSG00000258674, SPACA5, BAIAP2, ACAT2, RASA4, AC104564.4, PLEKHG5, YWHAEP4, CDC14A, ENSG00000168852, LIAS, MIR6797, LMNTD2, ENSG00000258657, CYTH2, ENSG00000224251, VPS35L, SNORD95,
AC027601.4, MIR7854, FPGS, ANTKMT, AC105020.2, LINC01605, RN7SL402P, TMEM184A, MICOS13, PA2G4, ENSG00000273654, ZDHHC17, BAIAP2-DT, NFU1, CBX3, RPS6KB2, USP15, ADCY3, CRIPT, REXO1, POLK, ENSG00000231525, AL160408.2, FBXO31, ADCYAP1R1,
KLF6, LTB4R2, ROGDI, TULP3, SIDT2, KCTD21, AP3S2, ARHGAP11A, ZBTB20-AS5, PARP4, UVSSA, RUBCN, ZMIZ2, ARHGAP11B-DT, ENSG00000267303, AC133550.2, FAM117A, ENSG00000247903, SCPEP1, VTRNA1-1, LOC124900242, PANK3, SORL1, SH2D2A, CTTNBP2NL,
SNORA46, GGCX, ERGIC2, ENSG00000257477, CCDC77, AC027682.6, MIR190B, NRBP1, MTSS2, CIBAR1-DT, NRG4, ALDOC, WDR43, HNRNPM, ANKS3, STAT4, ENSG00000230718, MIR22HG, LSMEM2, NUB1, AL162431.1, LINC01249, CUEDC1, ENSG00000261793, TBC1D22A,
AP000769.2, ADCY9, AP002478.2, SNX17, AC006435.1, TSTD3, SLC30A7, GALNS, CKLF-CMTM1, MAPK8IP2, ENSG00000228585, ENSG00000216621, SZRD1, TTC13, PLK3, HSF2, ALDH8A1, PPP1R11, STARD3NL, C5orf24, STXBP4, PNPLA2, ABCA5, ENSG00000261067, SCAF4,
FBXL9P, ERAP1, ZNF611, RPL12P6, ENSG00000267395, NBR1, SAPCD1, HMGCS1, MRPS27, PSMA3-AS1, LRRC52-AS1, SNORD14C, MCM8-AS1, ZNF250, ZDHHC12, AL162741.1, ENSG00000201423, SPSB3, AP000919.4, FAM131C, CLINT1, HSH2D, UBXN2B, SMIM19, ACTL6B,
VTRNA1-2, PPFIA3, TAF1C, ENSG00000253320, CAMLG, ARHGEF17, MPV17, AC068831.6, TRIM41, CD276, AP003119.3, CLEC4OP, EVA1B, NDUFV2-AS1, CES2, DCUN1D3, SRSF11, RSRC1, ATXN2-AS, ENSG00000278334, SKIDA1, ENSG00000260803, HOXA1, LRRC74B, AOX1,
SARDH, CRY2, PM20D2, MOB4, L3MBTL1, RIBC1, MTG1, ABHD16A, SIGLEC16, CLN8-AS1, RGS3, COMMD1, TSPOAP1-AS1, CIBAR1, MFN1, LINC00662, FAM107B, AC003681.1, RFESD, VAV1, WDR26, CENPS-CORT, ENSG00000259843, ENGASE, PSMD4,
TLK2, AC068768.1, ENSG00000270945, ZNF48, AP000350.5, ZNF143-AS1, CA2, TRAF3IP2-AS1, MYG1, CRTC3-AS1, ZNHIT1, RNU6-824P, LINC02389, NHEJ1, UBA1, ENSG00000225969, NOL7, EDEM3, ARHGAP40, NUP205, ZNF200, ENSG00000263307, ENSG00000226942, TCTA, BHLHE40,
TRIM11, CZIB, BNIP3P25, ENSG00000228242, PEX5, AC010542.5, TAF10, POPDC2, STX1B, AFG2B, ZNF843, ABHD5, SRP68, ZNF83, GDF9, ENSG00000283084, ENSG00000226659, LRRC8D, BIRC2, ENSG00000231170, ENSG00000278324, GCATP1, MGLL, NDUFC2, TNFRSF13C,
XYLT1, ENSG00000236180, ENSG00000235371, RPS13P4, IFI35, ENSG00000235438, TYK2, ALDH3A2, RMND5B, ENSG00000271264, THADA, PDF, ENSG00000225779, AC127537.1, SNRPE, RAB21, USP53, IGFBP3, GPATCH11, TOMM20, BIRC6, MT-CYB, MAPRE2, ENSG00000259635, PRPF38B,
SREBF1, ENSG00000231468, DMWD, DNAJC9, SNORA29, TMEM182, AC104118.1, PEX3, PRMT3, SNORD21, AC012557.1, QARS1, FAM20C, TRAM2-AS1, MRPS14, GAS5, ENSG00000178636, ENSG00000271278, TMEM39B, MXD4, FBXO45, HNRNPCP7, PSEN1, ZNF837, UMAD1,
BRIX1, PPP1R42, THAP3P1, ENSG00000279520, PLIN2, FAM89A, TOMM6, ANKLE1, AC073508.3, LOC100652758, AC132872.2, PIGF, ENSG00000272273, MBP, CKAP5, WDR11-DT, SRRD, RAB39A, TLCD1, ATP5F1A, LFNG, RN7SL681P, STK17B, SNORD12B, LINC01235,
CPT2, VDAC1, DARS2, SNORA18, SETDB2, EFL1P2, HFM1, SNRK, ENSG00000261691, AC137894.1, THAP5, S100A11, FAM217A, ZNF564, STX16, RPL31P62, CREB3L4, SNX10, FBF1, RAPGEF5, ZNF782, ENSG00000223897, GCSIR, AD000671.3, ENSG00000281527,
AC135178.4, NPRL2, KAT6A, AP001628.1, MMP14, LOC100132977, SLC26A9, AC015802.1, DDB2, ENSG00000271064, ENSG00000234699, RNU6-1337P, DIO2-AS1, GALK2, PPP2R5A, ENSG00000248503, LCTL, ENSG00000255331, RBBP6, AL137798.1, PRPSAP2, NTMT1, ENSG00000256108, ZDHHC5, AC005841.1,
CHRNE, KRT18P4, ENSG00000255074, ENSG00000275948, FAAP20, PCHILR, CLDN15, MIR186, ENSG00000234784, ATG101, TOR1A, C11orf98P3, NPC1, PROZ, SLC38A2-AS1, ENSG00000276496, DPP8, RNU7-121P, MAN1A2, MED4, ENSG00000251161, ENSG00000177337, FBXO39, USP11, MDH2,
TDRD9, PDK1, CEP70, ENSG00000260837, CLN8, ST3GAL1, MED9, U47924.2, ESPNL, ENSG00000260156, RMI1, PRRT1, ENSG00000235408, DOC2A, RASAL2-AS1, GALNT7-DT, EEA1, ENSG00000260729, ATP6V0A1, MLLT6, ANXA1, ANKRD53, GMNN, KIAA0825, AMACR,
AF111167.1, ENSG00000270084, ENSG00000249986, ARHGAP31, FANCD2, AC096649.1, SMPD1, ANKRD11-DT, ENSG00000274430, LOC124903883, AL008635.1, CD59, OPA1, LPCAT2BP, IER2, TIGD7, FAM229B, ENSG00000279407, LYSMD1, CERS5, LBHD1, GTPBP3, ENSG00000256984, MEFV, B4GALT3,
ENSG00000235319, ZSWIM8, SMIM12, HOXA9, CSPP1, ZNF341-AS1, AC108449.3, DHX15, VRK2, THBS1, ENSG00000229020, RNF216P1, TRBV11-2, FRMD4A, SEC13, ENSG00000275559, AC010834.3, PRADX, BMPR2, PNRC1, RACGAP1, SNORD25, TMTC3, STAG2, ENSG00000258120,
SNORA2C, SNRPA, PHLDB2, ENSG00000145075, ENSG00000244479, ANO6, GPBAR1, AL358781.1, CA14, FBXO5, ENSG00000278083, ENSG00000257839, MT-ND2, TOR1AIP1, DNAJC17, PXN-AS1, CLP1, LOC101929270, NT5C2, AC011479.2, DNAAF4-CCPG1, EDEM1, ENSG00000235674, CERS2, RHBDF2,
RECQL4, CHPF2, AC005606.1, LOC124906209, MPI, LINC02846, FKTN-AS1, MYADM, STAG3L3, RPUSD4, CARS2, ENSG00000254979, ZBTB1, DOCK2, FOXA3, AC009065.7, CARS1, ENSG00000252787, C2CD2, TENT5A, CASTOR1, ENSG00000225914, SLC23A1, DENND4B, RPL7AP82,
MIR4284, GATA2, PSMB5, ENSG00000219928, NORAD, SCAMP2, ZMAT2, LRRC8E, CENPC, ENSG00000231827, WAS, TSSK3, ERCC3, LARP6, HID1, ENSG00000236710, ABHD4, ZNF493, NFAT5, ASTL, RAD51AP2, LINC00237, ENSG00000226558, NDUFB5, PSMD7-DT,
DNAJB9, METTL13, CGA, AC090559.2, MPC1, PSMA1, DEAF1, LOC105370802, H2BC15, MTFR1, BRK1, SSR4, ATG7, WDR48, IKZF1, AGTPBP1, CA15P1, SNHG33, ENSG00000230832, GNAI3, SLC24A5, PSTK, ARNT, LINC00685, ENSG00000274702,
ITGB1BP2, HYKK, ENSG00000283635, C19orf38, RAP1GAP, GSTM3, BANF1, FAH, TCP11L2, RETREG2, AIRIM, FBXW9, IRAK1, AL031186.1, NAT1, TMCO2, NEK10, LENG8-AS1, RBBP8P1, METTL23, ENSG00000279594, ENSG00000245385, GDPGP1, GNG10, RN7SL778P,
AL513523.3, MZF1, RBM6, CWC27, LYSET, AC138932.5, SUDS3, CDK1, LIMK2, STK31, ENSG00000271664, NSF, NFX1, ENSG00000259132, AF129075.1, PASK, ENSG00000231770, ENSG00000269145, GMCL1, MTCH1, HYMAI, GPI, GPR68, SNX1, ZNF333,
ATXN7L2, SNORA64, EPC1-AS1, GALT, MAPK8IP3, ERCC6L2, ENSG00000228956, LINC02907, COCH-AS1, ENSG00000213976, WDR45B, KRR1, ZFAND2B, FEZ2, MFAP4, EHMT2-AS1, TMEM167B, ANXA11, HYI-AS1, GIGYF1, AC074044.1, LINC03126, ENSG00000228259, ADIPOR1, MSMO1,
SF3B6, PFAS, ARL4A, DHH-AS1, ENSG00000214439, MIR6853, PRORP, NSL1, U3, MARK4, ENSG00000255054, NCSTN, DNAJC16, OSCAR, MYH15, ZYX, KIF11, AC107021.1, DNAAF3, ILK, NCR3, ZC2HC1C, PSMD1, ZNF780B, DUSP6,
SS18L2, SIRT7, ENSG00000133961, PLAAT4, TONSL, SMARCA2, IFNA11P, AC106028.2, TRPT1, RFWD3, PRR7, TPRKBP2, FAM151B, MED16, TTC14-DT, LINC01538, RPRD1B, IL10RA, ENSG00000279433, NOP53, ENSG00000246451, SPATA31G1, LENEP, RPS13P2, PTGER4,
CLN3, DOK7, TRIM4, FRMD5, PHF8, MBTPS1, CCL2, IDH1-AS1, PLEKHA6, FAM227A, MIR3193, PIK3CB, UBE4A, SCAMP3, TTC23-AS1, RPL13AP3, AC138028.3, AL513218.1, BPI, ENSG00000159712, RPL8, AC027682.5, MYL11, INKA1, SP2,
INTS7, DDX17, TMEM210, LINC00515, IKZF4, THEMIS2, TRIM45, SELENOS, C1orf174, EBF1, C8orf82, SAP30-DT, PPP2R1A, STARD6, MEPCE, EMSY, GSE1-AS1, ANKRD63, ENSG00000256804, NDUFS3, MIR499A, VMAC, DLX2-DT, AFMID, CNTROB,
HEMK2, NSUN3, PLEKHD1, C11orf21, DNAJC11, UVRAG, CTBP1-AS, XRN1, GP5, SLC24A1, MNMIP1, C19orf18, AC020658.5, AC010761.1, MIR6876, ENSG00000232727, TJAP1, BICRAL, ENSG00000267063, CHMP2A, ENSG00000259579, LHFPL5, C1orf216, Z97989.1, SHC4,
SPAAR, AC245100.1, RANBP1, CTBP1, UTRN, COPA, ZNF280B, ENSG00000255966, GPR160, GNB3, ANAPC11, ENSG00000279583, LRRC57, TNRC6A, ENSG00000259755, ZNF37A, LOC645967, SLC22A13, MFSD12, RNA5SP185, CLDN7, QRICH1, CNGA4, PER2, BAZ1B,
AGBL2, AL031281.2, RAB5IF, LRRC71, MAPKAP1, ENSG00000279117, C3orf62, REV1, AC100827.3, WSB2, ARB2A, RNU6ATAC16P, TMEM269, ENSG00000241990, METTL21EP, AC069234.4, GAL3ST3, ENSG00000233396, RPL34P35, SLC27A3, ZNF181, AL121970.1, ENSG00000268975, ENSG00000254762, VILL,
ATP1A1, SPATA18, ACTR8, SNORD61, WDR74, NUBPL, MRPS15, BRSK1, AL603839.1, AL645924.1, WDR55, CCAR1, RPL21P5, PHTF1, ENSG00000231699, VTRNA1-3, AL662797.1, TMEM105, ENSG00000283057, AC073896.4, CNOT1, SLC7A11, ENSG00000259521, BCRP2, PMPCA,
HSD17B1P1, LOC102724159, ENSG00000233980, ENSG00000271853, ENSG00000228352, INPP5B, TRAPPC2L, CLASRP, PLEKHM1, ATP2C1, ENSG00000233268, PMM1, GCHFR, SLC36A4, COASY, SLC25A5, FAM216A, KMT2E, LOC100421868, DPH2, ENSG00000258010, ENSG00000266445, UQCC6, ZFYVE16, HDDC2,
LOC644169, DOCK9, MIR762HG, AC019131.1, DLGAP4, PRB4, AC048341.2, RPL10A, RABL2B, AC020910.5, LINC02072, BCL2L2-PABPN1, HSPA6, AC100797.1, SEZ6L2, AL359532.1, SKP2, AC008659.1, AC106886.3, POLR3K, PLCB4, MTO1, RNU1-94P, JMJD7-PLA2G4B, DHRS12,
DNM2, UBE2S, FBLL1, AL583722.2, NR6A1, TNNI1, DDX59, AC046130.2, NIT1, VGLL3, ENSG00000260282, ENSG00000205971, TSR1, AP1M1, CACNA1A, AC005041.3, GAREM1, CD320, NCBP2, ZZEF1, SLC38A5, CIMAP1C, GTF2F2P2, AC073517.1, P3H4,
LOC105372705, AC002401.1, MT-RNR2, AC011468.1, ENSG00000239719, LILRB4, KCNK2, QSOX1, MGAT2, KMT2D, ENKUR, DLG4, OAF, MYL12-AS1, Y_RNA, SERPINE1, CPNE9, ARHGEF39, IGHA2, NEK11, ENSG00000223559, AP001486.2, SLC6A6, LSM2, ABCB9,
ANKLE2, PCLO, PPP1R8, SYNJ1, PTMS, RN7SKP227, TRIM33, LINC00473, CLHC1, ZACN, STMP1, KLKB1, SH3BP1, JRKL, CSF3, DNAJB13, SNORA63B, AL021707.3, CSF1R, AL031280.1, PSD, RTF1, AL080276.2, PMEPA1, AL592166.1,
PDE4A, TTF2, RFNG, RPL11, PPP1R7, ENSG00000273767, ARHGEF1, LINC00345, SPSB1, DDX49, NSMCE4A, RNU7-128P, NELFA, PLXNB2, NOL11, PCNX4-DT, ENSG00000274051, SLFN11, CAPN2, ITIH3, ENSG00000228816, AP004609.3, PSRC1, STIMATE-MUSTN1, ELK4,
TRAPPC2B, SAMD11, TUBB4BP2, ENSG00000260742, SNORA17A, GOLGA5, ENSG00000235663, RNU6-7, LOC105274304, TMEM14EP, OLFM2, MFN2, AL731571.1, RAB24, AC008895.1, DDX39B-AS1, CDK3, ELP5, LINC02166, PCDH17, DARS1-AS1, EVI5, ENSG00000267168, SNORD2, LOC105372558,
VSIG10, C9orf163, AC016700.3, CLIP3, NCAPG2, SLC1A5, AC002128.1, MT-ND4L, RTN4RL2, ZNF513, FBXO16, ENSG00000254732, CPD, RAPGEFL1, TXNL4A, RPL27A, PTGS2, GRIFIN, ENSG00000260430, DUX4L18, PLPBP, EIF2B5, LINC02951, ENSG00000236018, FAAP24,
KLHL18, FAM120B, RN7SL141P, ANKMY1, PLIN3, AMFR, PRTN3, ENSG00000265342, ENSG00000180867, LOC105370047, RNU6-194P, RGS12, RNF214, WDR6, AC022916.1, AC078802.1, CPNE7, RPRD2, PSMB9, IDH1, PRR5, ATAT1, APH1A, ENSG00000231137, RNVU1-4,
PRKACB, ZNF586, DOT1L, ZNF688, DCK, BSCL2, RNF213, CNKSR1, ATP5MG, YEATS2, CXorf58, IGFL1P2, NUDT18, AL355802.3, ZEB2, ENSG00000270839, UFC1, MRPS5, LOXL1-AS1, ETF1, CMC1, AC009950.1, SNORD18B, CNBD2, RNU6ATAC26P,
AC243585.2, CCDC174, KIF27, PRCC, TMEM248, MAOA, ENSG00000272911, ENSG00000258656, ARID3A, NT5DC1, ZNF764, UBE2K, KATNA1, STAG1-DT, ELMO2, CCL18, LINC01348, LINC01260, CHRNA9, ABALON, RPS11, BCL10, PTOV1, MIR648, ENSG00000261582,
LRP5L, METTL9, ZFP36L1, CEP126, ENSG00000260159, SNORD94, ENSG00000229520, SRSF5, VASP, CCDC88C, CLCN7, SNORD97, MIR7976, ENSG00000178836, ACTR10, MYOCOS, SULT1A2, HYAL3, SLC25A5-AS1, AC106873.1, DEMA1, NSD2, NLRP3, WNK4, MIR5692C2,
ENSG00000274664, SUMO2P19, XXYLT1, TIMM21, MIR616, FOXN2, NFKBIL1, MRPL44, TTC17, ENSG00000267048, ENSG00000253669, ENSG00000258967, PRPF40B, AGPS, AP001972.2, CLEC16A, NEU3, ENSG00000279453, ENSG00000226435, SLCO6A1, FREY1, OTUD4, WDHD1, NDUFA7, IGF2BP3,
EIF1AXP2, RNF10, PHOX2A, LCA5, NRAS, KRTCAP2, AC009088.1, HK2-DT, SLC16A3, ENSG00000236773, RPS29, ZFAT, DEFB127, CCNDBP1, GCA, DGUOK-AS1, RPS20, ATP5F1E, FRG1CP, SLC75A1, WDR36, NAPEPLD, HHIPL1, ZNF143, BEAN1,
CERS1, AC120114.2, SNORD14D, ATXN7, ZBTB46, SC5D, UBE2F, CNPY4, DYNC1LI2, VPS26C, TSPAN10, ZNF433, RPL26L1, LINC00304, LOC124900524, ENSG00000233509, CENPS, CNOT8, SNORD114-22, PICART1, CBL, GPANK1, UPF3A, RIC1, FUBP3,
LINC01547, ENSG00000248571, KCNC4, TENT4A, AGPAT3, YIF1B, CIRBP-AS1, SCO2, ALS2CL, MSLNL, ANGPT1, BCKDHA, DNM1, AC104984.5, BCL7C, CSGALNACT1, SSBP4, ENSG00000260908, PSMG1, HES1, LINC01465, AC114781.2, MBD6, MYRF, ZNF429,
DNAH1, ELOA, WIPI2, DNHD1, TSR3, ENSG00000279632, GXYLT1, AC019131.2, LGALS1, AC092118.2, SDAD1P1, SNAP47, CLCN6, FAM187A, KDM1A, ADAP1, ELMOD3, PUM2, PACC1, ZNF444, AC133552.5, HLX, KDSR-DT, SORCS2, ENSG00000259236,
P3H1, SLC66A3, MYO9B, DBIL5P2, SNORA63, FBL, AF131215.2, AIMP1, TLDC2, LOC124902453, XKR9, MRTO4, TPPP3, RN7SL239P, RABGAP1, CTNNB1, RNU6-433P, RN7SL19P, MYL12A, PLOD2, NGEF, ZSCAN31, ARPC4-TTLL3, JMY, MT-ND1,
MST1R, SOX6, ENSG00000227036, TBC1D24, NFKBIZ, SERP1, CNTN5, FCGRT, PYGM, ENSG00000280270, ENSG00000283485, GLIS3-AS1, USP32, UGT1A6, EZR-AS1, FANCD2OS, LRP2BP, HEXIM2, AC021242.3, AQR, ENSG00000269693, PKM, AL133396.2, NLRC3, ENSG00000254481,
AC011462.2, ZNF345, ENSG00000279620, EGLN1, SNX11, ENSG00000280683, ENO1, ARPC5L, LOC100288637, PSPH, TGIF2, ENSG00000248231, PTPRH, ZNF702P, TBL2, BMP8B, ZFYVE28, SOD1, ANTXR2, ADAM8, MIR1205, ENSG00000257767, LINC00240, CCNP, ENSG00000267157,
ZNF12, AL391069.3, PCBP4, TRAPPC3, AJM1, DST, FSAF1, TRAPPC12, AC008669.1, SNORA17B, CMPK2, JOSD2, AC008569.2, CTU2, FBXO15, MIR4326, GLRX2, RNGTT, NEURL4, KDM6B, DIS3L-AS1, SLC25A39, TRMT61A, MIR6752, TK2,
COQ4, AEN, BTK, SLC16A1, TXLNG, ENSG00000279431, SNORA28, CHKB-CPT1B, PPP2R3B, ENSG00000164393, GLT8D1, LZTFL1, ENSG00000237517, ZNF736, MIR301B, DBIL5P, WDFY2, CCNC, TTC9C, TADA3, CRAT, MASCRNA, LILRP2, LOC100421257, ENSG00000254887,
ENTR1, CELF3, ENSG00000228477, ADPGK, UFL1, AC010618.2, ENSG00000255992, CCDC66, TAOK2, EVA1C, FKBP6P2, DMTF1, ALDH3B1, GPRC5C, CSTF3-DT, ENSG00000273272, SDHD, ENSG00000283023, CENPU, AC011912.1, SLF1, DGKG, KPNB1, AL008582.1, THOC6,
ZNF22-AS1, ZNF660, MIR378H, TOMM40, RIC8B, COQ8A, CCL5-AS1, STAU1, SNORD22, AC005324.5, ETFA, ENSG00000267360, RN7SL481P, NTRK1, UBP1, SNORA21, ENSG00000236333, CA5BP1, ENSG00000237663, DCPH1, ZNF593OS, RNU6-1240P, KGD4, ENSG00000272086, C1orf74

Factor: PEX2 (peroxisomal biogenesis factor 2)
